# posttranslational protein targeting to endoplasmic reticulum membrane (GO:0006620)

Organism: Saccharomyces cerevisiae
Source: YeastEnrichr library GO Biological Process 2018
Set type: genes annotated to a Gene Ontology biological process

Genes (19):
- BTT1 (CCR4-NOT core subunit BTT1)
- EGD1 (Egd1p)
- EGD2 (Egd2p)
- GET3 (guanine nucleotide exchange factor GET3)
- GET4 (protein GET4)
- KAR2 (Hsp70 family ATPase KAR2)
- LHS1 (Hsp70 family chaperone LHS1)
- MDY2 (Mdy2p)
- SBH1 (Arf family guanine nucleotide exchange factor SBH1)
- SBH2 (Arf family guanine nucleotide exchange factor SBH2)
- SEC61 (translocon subunit SEC61)
- SEC62 (Sec63 complex subunit SEC62)
- SEC63 (protein-transporting protein SEC63)
- SEC66 (Sec63 complex subunit SEC66)
- SEC72 (Sec63 complex subunit SEC72)
- SGT2 (Sgt2p)
- SSH1 (Ssh1p)
- SSS1 (translocon subunit SSS1)
- YBR137W (uncharacterized protein)
